Gene set: PMC3745214 F1
Species: Homo sapiens
Database: Enrichr library PFOCR Pathways 2023
Study: PMC3745214
Set type: genes read from a pathway figure of a published paper
Resource: https://pfocr.wikipathways.org/

Genes (9):
RHO SMAD7 SMAD6 TRAF6 TF TRF SMAD2 SMAD4 SMAD3
